NCI-H2087
Homo sapiens, Harmonizome dataset Sanger Dependency Map Cancer Cell Line Proteomics

Link: https://cellmodelpassports.sanger.ac.uk/passports/SIDM00708
Set type: cell line
Association: gene-cell line associations by differential expression of genes across cell lines
Measurement: protein expression by mass spectrometry

Higher abundance (95):
- PWWP2A (PWWP domain containing 2A)
- MRPS35 (mitochondrial ribosomal protein S35)
- AATF (apoptosis antagonizing transcription factor)
- ACP6 (acid phosphatase 6, lysophosphatidic)
- SMPDL3B (sphingomyelin phosphodiesterase acid like 3B)
- NGDN (neuroguidin)
- NDUFAF2 (NADH:ubiquinone oxidoreductase complex assembly factor 2)
- KRT4 (keratin 4)
- PEX16 (peroxisomal biogenesis factor 16)
- GNL3 (G protein nucleolar 3)
- HSPA9 (heat shock protein family A (Hsp70) member 9)
- LPCAT1 (lysophosphatidylcholine acyltransferase 1)
- BNIP1 (BCL2 interacting protein 1)
- GALNT6 (polypeptide N-acetylgalactosaminyltransferase 6)
- EI24 (EI24 autophagy associated transmembrane protein)
- FDX1 (ferredoxin 1)
- SPATS2L (spermatogenesis associated serine rich 2 like)
- SACK1G (scaffolding CK1 anchoring protein G)
- RAB10 (RAB10, member RAS oncogene family)
- PRPF40A (pre-mRNA processing factor 40A)
- SF3B2 (splicing factor 3b subunit 2)
- CELF1 (CUGBP Elav-like family member 1)
- NR2C2 (nuclear receptor subfamily 2 group C member 2)
- SCFD1 (sec1 family domain containing 1)
- ACAT1 (acetyl-CoA acetyltransferase 1)
- SNRPC (small nuclear ribonucleoprotein polypeptide C)
- LRPPRC (leucine rich pentatricopeptide repeat containing)
- NAT10 (N-acetyltransferase 10)
- SEMA4B (semaphorin 4B)
- MTIF2 (mitochondrial translational initiation factor 2)
- GRPEL1 (GrpE like 1, mitochondrial)
- COMTD1 (catechol-O-methyltransferase domain containing 1)
- ATAD2 (ATPase family AAA domain containing 2)
- PTCD3 (pentatricopeptide repeat domain 3)
- ZNF292 (zinc finger protein 292)
- GHDC (GH3 domain containing)
- SLIRP (SRA stem-loop interacting RNA binding protein)
- PNN (pinin, desmosome associated protein)
- LYAR (Ly1 antibody reactive)
- TSFM (Ts translation elongation factor, mitochondrial)
- IK (IK cytokine)
- TFB2M (transcription factor B2, mitochondrial)
- DLAT (dihydrolipoamide S-acetyltransferase)
- PNPT1 (polyribonucleotide nucleotidyltransferase 1)
- ATRN (attractin)
- MPHOSPH10 (M-phase phosphoprotein 10)
- MRPL1 (mitochondrial ribosomal protein L1)
- FDFT1 (farnesyl-diphosphate farnesyltransferase 1)
- CNNM4 (cyclin and CBS domain divalent metal cation transport mediator 4)
- TOP1 (DNA topoisomerase I)
- RAB27A (RAB27A, member RAS oncogene family)
- REL (REL proto-oncogene, NF-kB subunit)
- CLPB (ClpB family mitochondrial disaggregase)
- RRS1 (regulator of ribosome synthesis 1)
- VPS72 (vacuolar protein sorting 72 homolog)
- DDX54 (DEAD-box helicase 54)
- HAUS6 (HAUS augmin like complex subunit 6)
- BSPRY (B-box and SPRY domain containing)
- PUS1 (pseudouridine synthase 1)
- UQCC2 (ubiquinol-cytochrome c reductase complex assembly factor 2)
- ACAD8 (acyl-CoA dehydrogenase family member 8)
- OCIAD2 (OCIA domain containing 2)
- FANCI (FA complementation group I)
- SAFB2 (scaffold attachment factor B2)
- STS (steroid sulfatase)
- CHERP (calcium homeostasis endoplasmic reticulum protein)
- SCML2 (Scm polycomb group protein like 2)
- FAHD2A (fumarylacetoacetate hydrolase domain containing 2A)
- MRPS31 (mitochondrial ribosomal protein S31)
- PDSS1 (decaprenyl diphosphate synthase subunit 1)
- KHK (ketohexokinase)
- YARS2 (tyrosyl-tRNA synthetase 2)
- CNST (consortin, connexin sorting protein)
- SMU1 (SMU1 DNA replication regulator and spliceosomal factor)
- PHF5A (PHD finger protein 5A)
- NOL11 (nucleolar protein 11)
- STX5 (syntaxin 5)
- DDX10 (DEAD-box helicase 10)
- PARD3 (par-3 family cell polarity regulator)
- SRSF7 (serine and arginine rich splicing factor 7)
- HNRNPAB (heterogeneous nuclear ribonucleoprotein A/B)
- IMMT (inner membrane mitochondrial protein)
- U2SURP (U2 snRNP associated SURP domain containing)
- TCOF1 (treacle ribosome biogenesis factor 1)
- MESTP4 (mesoderm specific transcript pseudogene 4)
- TCERG1 (transcription elongation regulator 1)
- THBD (thrombomodulin)
- HTRA2 (HtrA serine peptidase 2)
- NOL10 (nucleolar protein 10)
- TSEN34 (tRNA splicing endonuclease subunit 34)
- SNRPA1 (small nuclear ribonucleoprotein polypeptide A')
- PREB (prolactin regulatory element binding)
- LACTB2 (lactamase beta 2)
- SORL1 (sortilin related receptor 1)
- RCC1 (regulator of chromosome condensation 1)

Lower abundance (98):
DYNLRB1, TBC1D22A, RTF1, PFKL, DNM2, USP47, PXK, RAB12, ATP6V1B2, ATP6V1H, WDFY1, SLC30A1, PDRG1, MAP3K7, IRF3, SLC29A2, CHMP5, FECH, HSPA2, RPL27, CCDC7, CASP3, GSTP1, TRAFD1, UBXN6,
CLYBL, SIKE1, KIF21A, CHD1L, MTFR2, TMEM184C, HNRNPA1, FSD1, RABGEF1, RPS27L, RBFA, RB1, SLC16A3, SMYD5, CMTR1, RPL26, OTULIN, CLASRP, NLGN1, MTRF1L, SYF2, ARID1B, GGA3, SLC52A2, GLYCTK,
SFI1, BAK1, GBP2, IFT20, C2CD5, EDN3, PRMT1, THEMIS2, TAF9B, CDC34, RPS3P1, HYPK, MTCH1, GSTA3, PRPS1, LMCD1, CD81, TCN1, PPP6R1, TICRR, POLR3A, GDI1, ZBTB10, UBR7, GALNT3,
SARM1, DPP7, CELF4, PPP5C, CREG1, LRRC27, RPL36A, ANKRD17, CDC26, ERC1, PHKA2, VARS2, CCDC71, LOC100422168, KIAA1143, SPATS2, CEBPE, TSTD1, FRK, GTPBP6, ARPP19, CUL1, ARG2
